Organism: Homo sapiens
Source: Harmonizome dataset Pathway Commons Protein-Protein Interactions
Set type: interacting protein
Association: protein-protein associations from low-throughput or high-throughput protein-protein interaction data
Measurement: association by data aggregation

Genes (805):
ABCF1, ABCF3, ABLIM1, ACTB, ACTL6A, ACTR1A, ACTR2, ADNP, AFG2A, AGAP3, AGTPBP1, AHNAK, AKAP8, ALMS1, AMER1, AMOT, AMOTL1, AMOTL2, AMPD2, ANAPC1, ANAPC2, ANAPC5, ANAPC7, ANKLE2, ANKRD26,
ANLN, ANXA11, ANXA7, AP1B1, APC, ARAF, ARCN1, ARFIP1, ARGLU1, ARHGEF1, ARHGEF2, ARID1A, ATP2B1, ATP2B2, ATP2B3, ATP2B4, AURKB, BAD, BAG2, BAG5, BAIAP2, BAZ1A, BCAS2, BCLAF1, BID,
BLTP3B, BRAF, BRD2, BRD4, BRD7, BRD8, BTAF1, BUB1, BUB1B, BUB3, BZW1, CACNA1A, CACNA1B, CACNA1C, CACNA1D, CACNA1E, CACNA2D2, CACNA2D3, CACNB1, CACNB2, CACNB3, CACNB4, CACNG2, CACNG4, CAMKK1,
CAPG, CAPZA1, CARD10, CAST, CATSPER1, CATSPER2, CATSPER3, CATSPER4, CATSPERB, CATSPERD, CATSPERG, CBL, CCDC6, CCDC77, CCDC88C, CCNB1, CCT2, CCT3, CCT4, CCT5, CCT6A, CCT7, CCT8, CDC16, CDC20,
CDC23, CDC25C, CDC27, CDC42EP1, CDC5L, CDC73, CDK16, CDK17, CDK18, CDK9, CDKN1A, CDKN2AIP, CEP170, CEP170B, CEP192, CEP295, CEP43, CEP70, CEP72, CEP85, CEP89, CHD1L, CHD8, CHEK1, CHERP,
CKAP5, CLASP1, CLASP2, CLIC2, CLINT1, CLIP1, CNGA1, CNGB1, CNOT1, CNOT10, CNOT12, CNOT3, CNTROB, COPA, COPB1, COPB2, COPG1, COPG2, COPS5, CPSF2, CPSF3, CPSF7, CRTC2, CRTC3, CSE1L,
CSTF3, CTNNA1, CTNNB1, CTNND1, CTTNBP2, CTTNBP2NL, CUL1, CUL2, CWC15, CYFIP2, CYLD, DCTN2, DDB1, DDX17, DDX19A, DDX19B, DDX39A, DDX39B, DDX3X, DDX41, DDX42, DDX47, DDX5, DDX6, DENND1A,
DENND4A, DENND4C, DEPDC7, DIAPH1, DIDO1, DMAP1, DMTN, DNAJA1, DNM1L, DNM2, DOCK11, DOCK5, DOCK8, DRG1, DROSHA, DSP, DTYMK, DYNC1H1, DYNC1LI1, DYNC1LI2, ECT2, EDC3, EDC4, EEF1A1, EFTUD2,
EHD1, EHD4, EHMT1, EIF2B4, EIF2D, EIF2S3, EIF3B, EIF3G, EIF3I, EIF4A1, EIF4A2, EIF4A3, EIF4E2, EIF4G2, EIF5B, ELAVL1, ELF2, ELP1, ENAH, ENTR1, EPB41L3, EPPK1, EPS8L2, ERAL1, ERC1,
ERC2, ERCC1, ERCC6L, ETF1, ETV6, EWSR1, EXO1, EXOC2, EXOC4, EXOC5, EXOC7, EXOSC10, FAF1, FANCD2, FANCI, FASN, FEN1, FERMT1, FHOD1, FKBP1B, FOXO3, FUS, GAPDH, GAPVD1, GARRE1,
GATAD2A, GCN1, GEMIN4, GEMIN6, GIGYF1, GIGYF2, GIT1, GMPS, GNAS, GNB3, GOLGB1, GPS2, GRIP1, GRIP2, GSDME, GTF2I, GTF3C2, GTF3C5, GTPBP1, GULP1, HAUS7, HBS1L, HDAC1, HDAC2, HDAC4,
HDAC5, HDAC7, HDLBP, HELLS, HGS, HIC2, HIP1R, HIRA, HLTF, HNRNPA2B1, HNRNPC, HNRNPF, HNRNPH1, HNRNPK, HNRNPM, HNRNPU, HSP90AA1, HSP90AB1, HSP90B1, HSPA12A, HSPA5, HSPA6, HSPA8, HSPB1, HSPD1,
HTR3A, HTR3B, HTR3C, HTR3D, HUWE1, IGBP1, IKBKG, ILF2, ING4, INTS1, INTS3, INTS6, INTS8, IPO5, IPO7, IPO9, IQGAP1, IRS2, IRS4, ITPK1, ITPR1, ITPR2, ITPR3, KANSL1, KDM1A,
KHDRBS1, KIAA0930, KIAA1671, KIF11, KIF1B, KIF1C, KIF21A, KIF2C, KIF4A, KLC2, KLC4, KNL1, KPNA2, KPNB1, KSR1, LARP1, LAS1L, LATS2, LENG9, LIMA1, LIMS1, LMNA, LMO7, LRRC1, LRRC40,
LRWD1, LUZP1, LZTS2, MACF1, MAD1L1, MAGEE2, MAP2K1, MAP2K2, MAP2K4, MAP2K7, MAP3K2, MAP7, MARK1, MARK2, MARK3, MAST2, MATR3, MBIP, MCOLN1, MCOLN2, MCOLN3, MDN1, MED12, MED12L, MED16,
MED4, MELK, MIA3, MOB4, MPDZ, MPHOSPH9, MPP2, MRE11, MSH2, MSH6, MTA2, MTA3, MTMR12, MTREX, MVP, MYBBP1A, MYH9, MYO15B, NACC1, NADK, NAT10, NAV1, NBN, NCAPD2, NCAPH,
NCKAP1, NCKIPSD, NCOA2, NCOR1, NDC80, NDN, NELFA, NELFB, NF1, NFKB2, NIBAN2, NINL, NIPBL, NIPSNAP1, NIPSNAP2, NONO, NOTCH1, NOTCH2, NPM1, NRG1, NSF, NSUN5, NUDC, NUDT21, NUF2,
NUP107, NUP155, NUP160, NUP93, OFD1, ONECUT1, ORAI1, ORC2, ORC3, OXSR1, P2RX1, PAK4, PALS1, PARD3, PARP1, PARP8, PARVA, PARVB, PATJ, PCBP1, PCBP2, PCM1, PCNT, PDLIM7, PELO,
PFDN2, PFDN5, PFDN6, PFKFB2, PFKM, PFKP, PHGDH, PHLDB2, PI4KB, PICALM, PIK3C2A, PKN2, PKP2, PKP4, PLEC, PLEKHA5, PLEKHA7, PLK1, PLRG1, PNN, POLD1, POLR1C, POLR3D, POLR3E, PPFIA2,
PPFIA3, PPFIBP1, PPFIBP2, PPM1D, PPM1H, PPME1, PPP1CA, PPP2CA, PPP2CB, PPP2R1A, PPP2R1B, PPP2R2A, PPP2R2D, PPP2R3B, PPP2R5A, PPP2R5B, PPP2R5C, PPP2R5D, PPP2R5E, PRCC, PRKCI, PRKDC, PRP4K, PRPF19, PRPF3,
PRPF6, PRPF8, PRR14L, PSMC1, PSMC2, PSMC3, PSMC4, PSMC5, PSMC6, PSMD1, PSMD11, PSMD12, PSMD13, PSMD2, PSMD3, PSMD8, PSTPIP2, PTBP1, PTBP2, PTBP3, PTPN13, PTPN14, PTPRC, PTPRD, PTPRF,
PTPRG, PTPRS, PUM1, R3HDM1, R3HDM2, RAB11FIP1, RAB11FIP2, RAB35, RAB3A, RACGAP1, RAD18, RAD50, RAF1, RALGPS2, RALY, RANBP2, RANGAP1, RAPGEF6, RASAL2, RASSF8, RAVER1, RBBP4, RBBP5, RBBP7, RBM17,
RBM39, RBM4, RBM45, RBM7, RBMX, RCOR1, REEP4, RFC2, RFC3, RFC4, RFC5, RFX1, RFX5, RICTOR, RIF1, RNF130, RNF17, RNF32-DT, ROCK2, RPL13, RPL22, RPL24, RPL31, RPLP0, RPS13,
RPS6KA4, RPS6KB2, RTCB, RTKN, RUVBL1, RUVBL2, RXRB, RYR1, RYR2, RYR3, S100A9, SACK1B, SAMD4A, SAMD4B, SART1, SCAF8, SCRIB, SCYL2, SEC16A, SEC23A, SEC24C, SEH1L, SENP3, SEPTIN9, SERTAD4,
SETX, SF3A1, SF3A2, SF3A3, SF3B1, SF3B2, SF3B3, SFI1, SFPQ, SGO1, SH3PXD2A, SH3RF1, SH3RF3, SHC1, SHKBP1, SHROOM3, SIKE1, SIN3A, SIPA1L1, SIPA1L3, SLC17A7, SLC18A2, SLC18A3, SLMAP, SMARCA5,
SMARCAD1, SMARCB1, SMARCC1, SMARCC2, SMARCD1, SMARCE1, SMC1A, SMC2, SMC3, SMC4, SMCHD1, SMN2, SNAPC4, SNRNP200, SNRNP40, SNRNP70, SNRPA, SNRPA1, SNRPD1, SNRPD3, SNRPE, SNW1, SNX12, SNX2, SORBS1,
SORBS2, SPEN, SPICE1, SPTAN1, SPTBN1, SREK1, SRGAP2, SRI, SRP54, SRP68, SRP72, SRRM1, SRSF1, SRSF4, SRSF7, SSUH2, STAB1, STAG2, STAM, STAT3, STIM1, STK24, STK3, STRIP1, STRN,
STRN3, STRN4, STXBP4, SUGT1, SUMO1, SUPT16H, SYMPK, SYT1, TAF15, TAF5L, TANC2, TARDBP, TBC1D1, TBC1D22A, TBC1D22B, TBC1D4, TBC1D5, TBL1XR1, TCHP, TCP1, THAP1, THRAP3, TIAL1, TLN1, TLN2,
TMOD3, TMPO, TNFAIP2, TNNT1, TNPO1, TNRC6B, TP53BP2, TPCN1, TPCN2, TPD52L1, TPR, TPX2, TRAP1, TRDN, TRIM21, TRIM27, TRIM28, TRIM32, TRIM37, TRIP13, TRMT1L, TRPA1, TRPC1, TRPC3, TRPC4,
TRPC4AP, TRPC5, TRPC6, TRPC7, TRPM1, TRPM2, TRPM3, TRPM6, TRPM7, TRPM8, TRPV1, TRPV2, TRPV3, TRPV4, TRPV5, TRPV6, TRRAP, TRUB1, TSC2, TSG101, TTC28, TUBA1C, TUBA4A, TUBB, TUBB4B,
TUBG1, TUBGCP2, TUBGCP3, TUBGCP4, TWF1, U2AF1, U2AF2, U2SURP, UBA5, UBC, UBE2M, UBE2N, UBE2S, UBL4A, UBN1, UCHL5, UMPS, UNC45A, UPF1, UPF2, USO1, USP10, USP24, USP39, USP54,
USP8, VAMP2, VBP1, VIM, VIPAS39, VPS33A, VPS33B, VPS36, VPS51, WDR18, WDR33, WNK1, WRNIP1, WWC1, XPO5, XPR1, XRN2, YEATS4, YLPM1, YWHAB, YWHAE, YWHAG, YWHAH, YWHAQ, YWHAZ,
ZBTB7C, ZC3HC1, ZCCHC8, ZFP36L2, ZNF638

Set: PPFIA1
protein tyrosine phosphatase, receptor type, f polypeptide (PTPRF), interacting protein (liprin), alpha 1. The protein encoded by this gene is a member of the LAR protein-tyrosine phosphatase-interacting protein (liprin) family. Liprins interact with members of LAR family of transmembrane protein tyrosine phosphatases, which are known to be important for axon guidance and mammary gland development. This protein binds to the intracellular membrane-distal phosphatase domain of tyrosine phosphatase LAR, and appears to localize LAR to cell focal adhesions. This interaction may regulate the disassembly of focal adhesion and thus help orchestrate cell-matrix interactions. Alternatively spliced transcript variants encoding distinct isoforms have been described. [provided by RefSeq, Jul 2008] (NCBI Entrez Gene Database, 8500)
Link: http://www.ncbi.nlm.nih.gov/gene/8500
